vitamin K metabolic process
Homo sapiens, Harmonizome dataset GO Biological Process Annotations 2023

The chemical reactions and pathways involving any of the forms of vitamin K, quinone-derived vitamins which are involved in the synthesis of blood-clotting factors in mammals. Vitamin K substances share a methylated naphthoquinone ring structure and vary in the aliphatic side chains attached to the molecule. (Gene Ontology, GO_0042373)

Link: http://amigo.geneontology.org/amigo/term/GO_0042373
Set type: biological process
Association: gene-biological process associations from curated gene annotations
Measurement: association by literature curation

Genes (9):
- GGCX (gamma-glutamyl carboxylase)
- CBR1 (carbonyl reductase 1)
- NQO1 (NAD(P)H quinone dehydrogenase 1)
- UBIAD1 (UbiA prenyltransferase domain containing 1)
- AIFM2 (AIF family member 2, ferroptosis suppressor)
- VKORC1L1 (vitamin K epoxide reductase complex subunit 1L1)
- CYP4F2 (cytochrome P450 family 4 subfamily F member 2)
- VKORC1 (vitamin K epoxide reductase complex subunit 1)
- CYP4F11 (cytochrome P450 family 4 subfamily F member 11)
